Structure: foramen ovale of interatrial septum
Species: Mus musculus
Database: Alliance of Genome Resources curated wild-type expression
Identifier: EMAPA:18244
Parent terms: part of interatrial septum
Aspect: anatomical structure

Genes expressed here (1):
- Gja4 (gap junction protein, alpha 4): (TS22, immunohistochemistry) PMID:10842360
